Organism: Caenorhabditis elegans
Source: Alliance of Genome Resources curated wild-type expression

Genes expressed here (4):
- fozi-1 (Formin-homology and zinc finger domains protein 1): (Nematoda Life Stage, immunohistochemistry) PMID:17138663
- let-381 (Forkhead box protein F): (Nematoda Life Stage, immunohistochemistry) PMID:20335356
- lin-12 (lin-12/Notch intracellular domain): (Nematoda Life Stage, in situ reporter) PMID:8647389
- hlh-8 (Twist-related protein): (Nematoda Life Stage, immunohistochemistry) PMID:9716413; (Nematoda Life Stage, in situ reporter) PMID:9716413

Structure: M.drpp
Post-embryonic cell of pedigree M.drpp.
Identifier: WBbt:0007176
Parent terms: is a post-embryonic cell; is a body wall muscle cell from M lineage; is a DLR muscle
